PCDHA11
Homo sapiens, Harmonizome dataset Pathway Commons Protein-Protein Interactions

protocadherin alpha 11. This gene is a member of the protocadherin alpha gene cluster, one of three related gene clusters tandemly linked on chromosome five that demonstrate an unusual genomic organization similar to that of B-cell and T-cell receptor gene clusters. The alpha gene cluster is composed of 15 cadherin superfamily genes related to the mouse CNR genes and consists of 13 highly similar and 2 more distantly related coding sequences. The tandem array of 15 N-terminal exons, or variable exons, are followed by downstream C-terminal exons, or constant exons, which are shared by all genes in the cluster. The large, uninterrupted N-terminal exons each encode six cadherin ectodomains while the C-terminal exons encode the cytoplasmic domain. These neural cadherin-like cell adhesion proteins are integral plasma membrane proteins that most likely play a critical role in the establishment and function of specific cell-cell connections in the brain. Alternative splicing has been observed and additional variants have been suggested but their full-length nature has yet to be determined. [provided by RefSeq, Jul 2008] (NCBI Entrez Gene Database, 56138)

Link: http://www.ncbi.nlm.nih.gov/gene/56138
Set type: interacting protein
Association: protein-protein associations from low-throughput or high-throughput protein-protein interaction data
Measurement: association by data aggregation

Genes (15):
- CRK (CRK proto-oncogene, adaptor protein)
- CSNK2A1 (casein kinase 2 alpha 1)
- CSNK2A2 (casein kinase 2 alpha 2)
- CSNK2B (casein kinase 2 beta)
- CTNND1 (catenin delta 1)
- CTNND2 (catenin delta 2)
- EGFR (epidermal growth factor receptor)
- ERBB2 (erb-b2 receptor tyrosine kinase 2)
- ERBB3 (erb-b2 receptor tyrosine kinase 3)
- ERBB4 (erb-b2 receptor tyrosine kinase 4)
- FER (FER tyrosine kinase)
- FYN (FYN proto-oncogene, Src family tyrosine kinase)
- PTPN1 (protein tyrosine phosphatase non-receptor type 1)
- SRC (SRC proto-oncogene, non-receptor tyrosine kinase)
- UBC (ubiquitin C)
